Organism: Homo sapiens
Source: miEAA, NPInter mature

microRNAs (5):
hsa-miR-127-3p, hsa-miR-1275, hsa-miR-410-3p, hsa-miR-516b-3p, hsa-miR-625-3p

microRNA set: C3
